microRNA set: Zic1
Species: Mus musculus
Database: miEAA, TransmiR Transcription factors precursor

microRNAs (405):
mmu-let-7b, mmu-let-7c-2, mmu-let-7e, mmu-let-7f-2, mmu-let-7g, mmu-let-7i, mmu-mir-101a, mmu-mir-101b, mmu-mir-101c, mmu-mir-103-1, mmu-mir-103-2, mmu-mir-106b, mmu-mir-107, mmu-mir-1190, mmu-mir-1191b, mmu-mir-1192, mmu-mir-12180, mmu-mir-12185, mmu-mir-12191, mmu-mir-12192, mmu-mir-12193, mmu-mir-12194, mmu-mir-12197, mmu-mir-12201, mmu-mir-12202,
mmu-mir-12205, mmu-mir-124-2, mmu-mir-124-3, mmu-mir-1249, mmu-mir-125a, mmu-mir-126a, mmu-mir-1271, mmu-mir-128-1, mmu-mir-128-2, mmu-mir-1291, mmu-mir-1306, mmu-mir-132, mmu-mir-139, mmu-mir-140, mmu-mir-146b, mmu-mir-149, mmu-mir-151, mmu-mir-153, mmu-mir-15a, mmu-mir-15b, mmu-mir-16-1, mmu-mir-16-2, mmu-mir-17, mmu-mir-182, mmu-mir-183,
mmu-mir-1839, mmu-mir-1843a, mmu-mir-1843b, mmu-mir-185, mmu-mir-186, mmu-mir-1892, mmu-mir-1893, mmu-mir-1898, mmu-mir-18a, mmu-mir-1901, mmu-mir-1902, mmu-mir-1904, mmu-mir-1905, mmu-mir-191, mmu-mir-1927, mmu-mir-1929, mmu-mir-1930, mmu-mir-1931, mmu-mir-1933, mmu-mir-1936, mmu-mir-1938, mmu-mir-1943, mmu-mir-1945, mmu-mir-1946b, mmu-mir-1947,
mmu-mir-1948, mmu-mir-1951, mmu-mir-1955, mmu-mir-1956, mmu-mir-1958, mmu-mir-1962, mmu-mir-1964, mmu-mir-1967, mmu-mir-1970b, mmu-mir-1970c, mmu-mir-19a, mmu-mir-19b-1, mmu-mir-1b, mmu-mir-207, mmu-mir-20a, mmu-mir-210, mmu-mir-212, mmu-mir-218-2, mmu-mir-219a-1, mmu-mir-219c, mmu-mir-23b, mmu-mir-24-1, mmu-mir-25, mmu-mir-26a-2, mmu-mir-26b,
mmu-mir-27b, mmu-mir-2861, mmu-mir-28a, mmu-mir-28c, mmu-mir-3058, mmu-mir-3062, mmu-mir-3064, mmu-mir-3068, mmu-mir-3076, mmu-mir-3077, mmu-mir-3083, mmu-mir-3083b, mmu-mir-3084-1, mmu-mir-3084-2, mmu-mir-3086, mmu-mir-3087, mmu-mir-3089, mmu-mir-3092, mmu-mir-3094, mmu-mir-3098, mmu-mir-30c-1, mmu-mir-30e, mmu-mir-3101, mmu-mir-3106, mmu-mir-3112,
mmu-mir-3113, mmu-mir-32, mmu-mir-320, mmu-mir-326, mmu-mir-328, mmu-mir-33, mmu-mir-331, mmu-mir-335, mmu-mir-338, mmu-mir-339, mmu-mir-340, mmu-mir-342, mmu-mir-344g, mmu-mir-3473e, mmu-mir-3473f, mmu-mir-3473g, mmu-mir-3535, mmu-mir-3569, mmu-mir-3572, mmu-mir-3618, mmu-mir-378a, mmu-mir-3960, mmu-mir-3971, mmu-mir-423, mmu-mir-425,
mmu-mir-455, mmu-mir-484, mmu-mir-486a, mmu-mir-486b, mmu-mir-497b, mmu-mir-505, mmu-mir-5100, mmu-mir-5101, mmu-mir-5103, mmu-mir-5104b, mmu-mir-5112, mmu-mir-5113, mmu-mir-5114, mmu-mir-5121, mmu-mir-5122, mmu-mir-5123, mmu-mir-5125, mmu-mir-5126, mmu-mir-5130, mmu-mir-5131, mmu-mir-5133, mmu-mir-5134, mmu-mir-5136, mmu-mir-546, mmu-mir-5615-1,
mmu-mir-5616, mmu-mir-5618, mmu-mir-5619, mmu-mir-5620, mmu-mir-5621, mmu-mir-5623, mmu-mir-5624, mmu-mir-5625, mmu-mir-5627, mmu-mir-5709, mmu-mir-5710, mmu-mir-598, mmu-mir-6236, mmu-mir-6335, mmu-mir-6352, mmu-mir-6369, mmu-mir-6371, mmu-mir-6374, mmu-mir-6392, mmu-mir-6399, mmu-mir-6403, mmu-mir-6407, mmu-mir-652, mmu-mir-6538, mmu-mir-6541,
mmu-mir-6546, mmu-mir-6769b, mmu-mir-681, mmu-mir-687, mmu-mir-6896, mmu-mir-6897, mmu-mir-6898, mmu-mir-6899, mmu-mir-6900, mmu-mir-6905, mmu-mir-6907, mmu-mir-6908, mmu-mir-6910, mmu-mir-6911, mmu-mir-6912, mmu-mir-6914, mmu-mir-6915, mmu-mir-6916, mmu-mir-6920, mmu-mir-6925, mmu-mir-6926, mmu-mir-6927, mmu-mir-6928, mmu-mir-693, mmu-mir-6930,
mmu-mir-6933, mmu-mir-6934, mmu-mir-6935, mmu-mir-6937, mmu-mir-6938, mmu-mir-6940, mmu-mir-6941, mmu-mir-6942, mmu-mir-6943, mmu-mir-6945, mmu-mir-6947, mmu-mir-6948, mmu-mir-6951, mmu-mir-6952, mmu-mir-6953, mmu-mir-6955, mmu-mir-6956, mmu-mir-6957, mmu-mir-6958, mmu-mir-6959, mmu-mir-6962, mmu-mir-6963, mmu-mir-6964, mmu-mir-6965, mmu-mir-697,
mmu-mir-6970, mmu-mir-6971, mmu-mir-6975, mmu-mir-6976, mmu-mir-6979, mmu-mir-698, mmu-mir-6984, mmu-mir-6986, mmu-mir-6988, mmu-mir-6990, mmu-mir-6991, mmu-mir-6993, mmu-mir-6994, mmu-mir-6997, mmu-mir-6998, mmu-mir-6999, mmu-mir-700, mmu-mir-7000, mmu-mir-7002, mmu-mir-7004, mmu-mir-7005, mmu-mir-7006, mmu-mir-7008, mmu-mir-701, mmu-mir-7012,
mmu-mir-7013, mmu-mir-7015, mmu-mir-7016, mmu-mir-7019, mmu-mir-702, mmu-mir-7020, mmu-mir-7021, mmu-mir-7022, mmu-mir-7023, mmu-mir-7024, mmu-mir-7026, mmu-mir-7027, mmu-mir-7028, mmu-mir-7029, mmu-mir-7031, mmu-mir-7032, mmu-mir-7033, mmu-mir-7034, mmu-mir-7035, mmu-mir-7036a, mmu-mir-7036b, mmu-mir-7037, mmu-mir-7038, mmu-mir-7039, mmu-mir-704,
mmu-mir-7041, mmu-mir-7042, mmu-mir-7044, mmu-mir-7045, mmu-mir-7047, mmu-mir-705, mmu-mir-7053, mmu-mir-7054, mmu-mir-7055, mmu-mir-706, mmu-mir-7060, mmu-mir-7061, mmu-mir-7063, mmu-mir-7064, mmu-mir-7065, mmu-mir-7068, mmu-mir-7069, mmu-mir-707, mmu-mir-7071, mmu-mir-7073, mmu-mir-7075, mmu-mir-7077, mmu-mir-7078, mmu-mir-7081, mmu-mir-7082,
mmu-mir-7085, mmu-mir-7087, mmu-mir-7088, mmu-mir-7089, mmu-mir-709, mmu-mir-7090, mmu-mir-7115, mmu-mir-7117, mmu-mir-719, mmu-mir-721, mmu-mir-7212, mmu-mir-7219, mmu-mir-7224, mmu-mir-7225, mmu-mir-7227, mmu-mir-7231, mmu-mir-7235, mmu-mir-7236, mmu-mir-7237, mmu-mir-7240, mmu-mir-7243, mmu-mir-744, mmu-mir-7578, mmu-mir-760, mmu-mir-761,
mmu-mir-762, mmu-mir-7647, mmu-mir-7648, mmu-mir-7654, mmu-mir-7655, mmu-mir-7658, mmu-mir-7659, mmu-mir-7660, mmu-mir-7662, mmu-mir-7663, mmu-mir-7664, mmu-mir-7665, mmu-mir-7666, mmu-mir-7667, mmu-mir-7668, mmu-mir-7669, mmu-mir-7670, mmu-mir-7672, mmu-mir-7675, mmu-mir-7677, mmu-mir-7682, mmu-mir-7687, mmu-mir-7a-1, mmu-mir-8092, mmu-mir-8093,
mmu-mir-8094, mmu-mir-8095, mmu-mir-8097, mmu-mir-8098, mmu-mir-8100, mmu-mir-8101, mmu-mir-8102, mmu-mir-8104, mmu-mir-8105, mmu-mir-8106, mmu-mir-8107, mmu-mir-8108, mmu-mir-8109, mmu-mir-8112, mmu-mir-8114, mmu-mir-8116, mmu-mir-8119, mmu-mir-8120, mmu-mir-872, mmu-mir-874, mmu-mir-877, mmu-mir-879, mmu-mir-9-2, mmu-mir-9-3, mmu-mir-92a-1,
mmu-mir-93, mmu-mir-96, mmu-mir-98, mmu-mir-99b, mmu-mir-9b-3
